[4Fe-4S] cluster assembly
Drosophila melanogaster, Gene Ontology annotations

The incorporation of four iron atoms and four sulfur atoms into an iron-sulfur cluster.

Identifier: GO:0044572
Synonyms: 4Fe-4S cluster assembly
Parent terms: is a iron-sulfur cluster assembly
Aspect: biological process
Evidence codes: NAS non-traceable author statement

Genes annotated directly (10):
- CIAPIN1 (Cytokine induced apoptosis inhibitor 1): involved in, NAS PMID:29491838
- Nubp2 (NUBP iron-sulfur cluster assembly factor 2): involved in, NAS PMID:29491838
- CG17683 (uncharacterized protein): involved in, NAS PMID:29491838
- Ciao1 (Ciao1): involved in, NAS PMID:29491838
- Mms19 (Mms19): involved in, NAS PMID:29491838
- MagR (Magnetic receptor): involved in, NAS PMID:29491838
- Nubp1 (NUBP iron-sulfur cluster assembly factor 1): involved in, NAS PMID:29491838
- CG8043 (uncharacterized protein): involved in, NAS PMID:29491838
- CG13623 (uncharacterized protein): involved in, NAS PMID:29491838
- galla-2 (galla-2): involved in, NAS PMID:29491838
